Disease: Mendelian susceptibility to mycobacterial diseases due to complete ISG15 deficiency
Species: Homo sapiens
Database: GenCC gene-disease validity submissions
Identifier: MONDO:0014502

Genes (1):
- ISG15 (ISG15 ubiquitin like modifier): limited (autosomal recessive, Ambry Genetics); strong (autosomal recessive, Labcorp Genetics (formerly Invitae)) PMID:22859821 PMID:25307056; supportive (autosomal recessive, Orphanet) PMID:22859821; strong (autosomal recessive, PanelApp Australia) PMID:22859821 PMID:25307056
